GO term: main axon
Species: Bos taurus
Database: Gene Ontology annotations
Description: The main axonal trunk, as opposed to the collaterals; i.e., excluding collaterals, terminal, spines, or dendrites.
Identifier: GO:0044304
Synonyms: axon trunk
Parent terms: is a cellular anatomical structure; part of axon
Child terms with annotated genes: axolemma (5); node of Ranvier (6); internode region of axon (3); paranode region of axon (5); axon initial segment (11); varicosity (2); juxtaparanode region of axon (8)
Aspect: cellular component
Evidence codes: IBA biological aspect of ancestor; IEA electronic annotation

Genes annotated directly (1):
- TRIM46 (tripartite motif containing 46): is active in, IBA | located in, IEA

Further genes annotated to more specific terms (30):
- KCNA2 (potassium voltage-gated channel subfamily A member 2)
- KCNQ3 (potassium voltage-gated channel subfamily Q member 3)
- DLG2 (discs large MAGUK scaffold protein 2)
- KCNAB2 (potassium voltage-gated channel subfamily A regulatory beta subunit 2)
- DAGLA (diacylglycerol lipase alpha)
- LGI3 (leucine rich repeat LGI family member 3)
- DLG4 (discs large MAGUK scaffold protein 4)
- DAG1 (dystroglycan 1)
- ANK3 (ankyrin 3)
- TUBB4A (tubulin beta 4A class IVa)
- SPTBN1 (spectrin beta, non-erythrocytic 1)
- MBP (myelin basic protein)
- MAP1A (microtubule associated protein 1A)
- ROBO2 (roundabout guidance receptor 2)
- NCMAP (non-compact myelin associated protein)
- ERMN (ermin)
- CNTNAP2 (contactin associated protein 2)
- KCNA4 (potassium voltage-gated channel subfamily A member 4)
- MAG (myelin associated glycoprotein)
- SPTBN4 (spectrin beta, non-erythrocytic 4)
- SCN1A (sodium voltage-gated channel alpha subunit 1)
- MYOC (myocilin)
- MAP2 (microtubule associated protein 2)
- CNTN2 (contactin 2)
- SLITRK1 (SLIT and NTRK like family member 1)
- KCNAB1 (potassium voltage-gated channel subfamily A regulatory beta subunit 1)
- CNTNAP1 (contactin associated protein 1)
- MYO1D (myosin ID)
- KCNC1 (potassium voltage-gated channel subfamily C member 1)
- LRRC7 (leucine rich repeat containing 7)
